Organism: Homo sapiens
Source: Harmonizome dataset HMDB Metabolites of Enzymes
Set type: metabolite
Association: protein-metabolite associations by manual literature curation
Measurement: association by literature curation

Genes (34):
APOA1, MOGAT2, PNPLA4, LIPF, MOGAT1, APOB, LIPE, CPT1A, LIPA, CES1, LIPC, CEL, APOA4, PNLIPRP2, CD36, PNLIPRP1, PNPLA3, MTTP, DGAT2, APOA5, CETP, APOE, PNLIP, SLC27A1, MGLL,
DGAT1, PLB1, CPT2, LPL, CPT1B, MOGAT3, LIPG, APOC3, P4HB

Gene list: TG(15:0/20:3n6/24:0)
Link: http://www.hmdb.ca/metabolites/HMDB43487
